# POGK (pogo transposable element derived with KRAB domain)

Organism: Homo sapiens
Source: ChEA3 tissue library, breast
Content: genes co-expressed with the factor in samples of this tissue

Co-expressed genes (300):
TADA1 FAM20B ZFP62 DARS2 LTAP1 TOPBP1 STX6 ZBTB41 URB2 DHX9 ZC3H11A TMEM183A ZNF146 HDGF COP1 UHMK1 XPO4 ZNF354A ZDHHC23 RBM12B CAND1 ADAR SRSF1 PPP6R3 GPHRB
NUCKS1 PUS7 COG2 ERI2 PIP5K1A EPRS1 HEATR1 AZIN1 CCT3 XPO1 SP3 MSH6 LYSMD1 CCDC121 TASOR2 PANK3 CPSF6 CDC42SE1 UBXN2B JPT2 FIGNL1 ZBTB6 SOCS4 PPP1R15B RBM12
GTF3C4 RPE MATR3 GMPS PPAT PIGC HNRNPU PDS5A ZNF664 MIER3 SUCO UBQLN4 NSD1 SRP9 KLHL12 HSPA9 GNPNAT1 GPSM2 SYNCRIP NBN UCK2 KDM5B LRPPRC STARD7 SHLD2
IDE VPS45 RAVER2 KANSL2 CMTR2 HLTF GRHL2 NUP205 MRPL19 DNA2 SETDB1 FUBP1 PDIK1L BCLAF1 ZNF322 AHCTF1 POLQ POLR1B ZDHHC20 GRPEL2 GEMIN5 POLR3C ZNF510 TOMM20 ELK4
RALGPS2 NAA50 DHX15 ACBD6 RRN3 TDRD5 GEN1 THUMPD3 RNF169 CCSAP CCNJ MSH2 HMGN1 NUP133 NEMP1 CBX5 WAPL TXLNG FBXO28 CEP350 RPRD1A OTUD6B MCM4 RBM27 OXR1
TAF5L PPP4R2 ZNF887P ZNF12 KCTD3 RBAK KLHL11 SELENOI RP5-862P8.2 ANKRD18EP SPIN1 SP1 GSPT1 METTL18 LRRC58 PTBP3 ZNF398 ANKRD61 CPNE3 SCYL2 DESI2 SPRTN GOLPH3L PAPOLA IPO9
SCAF8 KMT5B APH1A SNX4 CCNT1 CLOCK UBA2 ZNF24 ENSA RAD54B ASPM ZBED6 FANCI LARP4 GPHRA ZHX1 UBE2Q1 ZBTB24 NUP58 ZFP1 PIK3R4 PRELID3B FAM185A RFWD3 ESRP1
IARS2 EXOC8 STRBP TASOR NCBP1 KLHL42 TOP2B EDEM3 ZNF138 G3BP1 TMPO AP1G1 DNAJC13 USP10 MTFR1 TRAPPC10 DDX20 DYRK2 MAP3K7 PRKDC NRAS CDC73 ATR ZNF239 OSGIN2
PARG PALB2 DTL ZSCAN32 ZBTB2 ZNF627 ZMYND11 ZBTB33 HAX1 TICRR CERS6 BAG5 SENP1 TBK1 INTS8 CRNKL1 JADE3 XPOT CKAP5 SUDS3 CHTOP ILF2 PRRC1 TYW2 ZNF252P
MRPS35 BRCA2 ZNF680 HNRNPF MRPL9 VANGL1 CHD1L ARL6IP1 SIKE1 MCM9 ATAD2B DCAF13 TRUB1 G2E3 SNX5 FAM199X POLA1 TMTC4 ZMYM2 CEP192 ZMYM4 GINS1 YES1 HECTD1 SUV39H2
ANKRD27 STAG1 RP11-598P20.3 HBS1L GDI2 CMTM4 SIX4 ODR4 RLIM RACGAP1 MTMR4 FASTKD2 PDCD2 ARL5A TTF2 ARPP19 MIB1 THAP12 TIPRL UCHL5 SPOPL PSPC1 NUFIP2 PLEKHF2 SGPL1
MBLAC2 FKTN TMEM106C U2SURP DAP3 FEM1B ZNF443 TSEN15 LYPLA1 NR2C2 TCEA1 STYX PHOSPHO2 ZBTB39 SET ZBED8 CDC23 TDG TPR XRCC5 PMS2 TRIM60P18 RMP64 IFT70B RNF139
